NKX2-8 (NK2 homeobox 8)
Homo sapiens, ChEA3 tissue library, skin

Content: genes co-expressed with the factor in samples of this tissue

Co-expressed genes (300):
UPP1, PCDHAC2, VEGFA, FOXA2, DOK7, LAMB3, CLDN7, IL33R, LRRC8A, MISP, ITGA3, DDIT4, KCNQ1, EGFR, NKX2-1, VAV2, LAMC2, AC013268.3, HSPA5, MICAL2, CTD-2649C14.1, GTPBP2, PROSER2, FOXA1, BAIAP2L1,
SEMA4B, ERRFI1, AC005077.14, NDRG1, SYT7, TMEM61, CDCP1, SLC7A5, CELSR1, TRIB3, PAX9, SEL1L3, AREG, GALNT3, FLNB, JOSD1, MAP1LC3B, TAS2R6P, CHST1, IER3, DSG2, CRYBB3, HBEGF, RASSF6, CARD11,
USP43, PLXNA2, CMTM4, C22orf23, CPD, ODC1, MST1R, SERINC2, WNT9A, ITGB4, FAM120A, TCEA1, NECTIN1, EDARADD, PTP4A1, AARS1, XPOT, RP11-250H24.2, PKP2, CORO2A, SPINT2, STXBP2, TSLP, COL7A1, FUT3,
SLC9A1, ZBTB45P2, SLC25A47P1, JAG1, PITPNM3, ASNS, LAMA5, OR7E22P, HYOU1, UNC5B, TRIM25, SPDEF, ADAM8, FERMT1, CDH3, PMEPA1, GCLC, KRT19, SLC38A1, DMRTA2, AC093162.5, RPS6KA1, MET, SLC3A2, UGT1A6,
HCG4B, CAMSAP2, TNFRSF21, RP11-495P10.9, BHLHA15, PRNP, EPHA2, NHSL3, NFE2L1, TSPAN1, NHERF1, RNF128, SPIRE1, PHEX, TMC4, TPBG, TNFRSF10A, B3GNT5, ANXA3, AGRN, GPR39, PLEKHG3, SESN2, ERICH2, PCK2,
TMPRSS4, COL4A6, PLS1, SPATA31F1, BMAL2, SLITRK6, ENTPD3, SLC44A4, CSNK2A1, B3GNT3, RP11-456N14.6, TNFRSF10B, ARHGEF18, AL022345.7, XPR1, EPCAM, TBC1D2, MAP3K9, PPP1R15A, MAP2K1, RNF145, EFNB1, MKNK2, NAGS, CEBPG,
CLSTN1, TOP1, PTPRF, DUSP5, KHNYN, NLRP3P1, BCR, TBL1Y, VILL, ITPR3, SMURF1, GFPT1, SERP1, FLII, ST6GALNAC1, ITGA6, SPINT1, MARK1, MID1IP1, MICALL1, DMRT2, KRT8, AC104650.1, PORCN, ST14,
GPRC5C, PLEC, MTNR1A, FAR1, NIBAN1, GUCA1B, WNT7B, ATP2C2, EVPLL, RP11-666O2.4, ZNF185, CLGN, INAVA, ERN1, SACK1E, ADAM17, LURAP1L, MYH16, HSPA9, AIFM3, AGR2, RAD51AP2, CBX4, E2F7, SYBU,
PDXK, G0S2, HSPA13, TINAGL1, XXBAC-BPG170G13.31, CBLC, GARS1, OCIAD2, KRT7, GATA6, ARHGEF16, PPP1R26, BNC1, CEP170B, RIOK3, ATP5MC1P6, ESRP1, SSH3, CAPRIN2, STRCP1, LSR, IRF6, S100A14, WASF2, OR2C3,
GCC1, SLC2A9, TGFA, SCNN1A, GPCPD1, JPH1, MCL1, CDH26, LRRC59, LRRC8C, C1orf116, NPC1, ARHGEF5, CTAGE3P, JAG2, PANX2, KLK4, IL18R1, RP11-434D2.11, PPP4R4, ALKAL1, ZNF664, SH3TC1, CLDN12, SRC,
YAP1, AP2B1, SOX15, MYO5C, SREBF2, ZXDB, RBBP8, CDH1, RP11-49I11.3, LINC03040, FAM168B, PSAT1, AC112229.1, SLFN5, DVL1, KCTD11, SPX, SLC16A13, SCD, RP1-4G17.5, DOCK6, EHD4, SUN1, CNKSR1, LIPG,
STK39, TPD52, AL034550.1, GJB3, RP11-392E22.5, KLF7, DPY19L2P5, SEMA3C, TMED7-TICAM2, SEC16A, LNX2, CDC50B, ARFGEF3, CEACAM6, PPP3R1, TP63, C11orf42, GARIN4, MICF, SACK1H, ARTN, TRIM75, ATRN, ARRDC1, PIP4K2C
